African swine fever virus Haiti 811: curated Gene Ontology annotations
Source: UniProt-GOA
Evidence codes: ISS sequence or structural similarity

host cell cytoplasm (cellular component, GO:0030430)
- p27 (Inhibitor of apoptosis protein): located in, ISS
